Organism: Homo sapiens
Source: ChEA3 tissue library, brain
Content: genes co-expressed with the factor in samples of this tissue

Co-expressed genes (300):
AGGF1P5, NIBAN3, CTCFL, RP11-307A17.2, PDE6A, KIR3DX1, OLA1P3, SH2D3A, ANKRD30BP3, TOGARAM2, ACSM2B, TMEM236, LVRN, CHCHD2P11, EFCAB3, KLRD1, LINC02898, LRRC74B, ITK, ANKLE1, RDH16, GADL1, TRIM73, TCAF2, SLFN12L,
IKZF3, AICDA, ZNF665, ARHGAP15, DLEU1, F2RL3, RP11-286N22.8, SACK1F, TPTE2P2, SPN, ZC3H11D, SLC22A25, SBSPON, LHFPL5, RP11-455G16.1, AC016712.1, MCOLN3, LDHAL6CP, HTN3, RP1-76C18.1, REXO1L1P, KCNK6, FOXL2NB, CNOT9, TTC39C,
AKR1B15, GGT6, PARP15, CFAP69, CTC-281F24.3, NUGGC, ACSM2A, GALR1, RP11-749H20.3, ZNF738, SLC5A1, TCF23, ZNF557, PATE4, KCNMB1, IYD, RP11-15G8.1, CCL28, SPATA6L, C4BPB, AC156455.2, ZNF286B, KCNE4, CASP10, MCOLN2,
PKD1L2, DELEC1, TMEM78, FFAR2, PPP5D1P, CASP14, LSM12, NANOG, SPIB, NLRP12, CYB5R5, OR7D2, HAMP, TMEM40, L2HGDH, MOCOS, USHBP1, HTN1, ZNF383, SCIN, UGT1A1, TRIM72, CATIP, TNFRSF9, GCNT3,
CTD-2311M21.2, TLCD2, C4orf36, HCAR1, ALPK1, ZNF793, ADGRF1, PLIN5, PCDHA4, ZBTB8B, CYSLTR1, ZNF814, ADH4, AP002962.1, TAC4, KCNA7, RP11-169L17.3, FAM221A, RP11-153M7.3, C6orf141, FMO5, CYP1A2, LY9, RP11-460G11.2, TLR10,
HSD17B2, UQCRHL, STAG3L2, RP11-568K15.1, AP006285.1, AP006285.2, ANKRD10, FCRL5, ZYG11A, CCDC27, SAG, ALG14, TRAPPC3L, TMC2, ORC6, POTEC, SHISAL2A, NXNL2, CRACR2A, MYOM3, HELB, TMPRSS4, SH2D1A, ZC3H12D, ZNF562,
LDHC, TOR1AIP2, FAAP24, TECRL, HNRNPA1P54, MLLT3, PTGIR, TIGD1, CCDC122, EFCAB5, ZNF26, STMND1, FCAR, ZNF286A, SIGLEC10, DYNAP, HERC2P8, XKR5, HYPK, LCLAT1, RP11-484L7.2, FAM110D, TAF8, AC008072.1, CTD-2554C21.2,
NECTIN4, CHST12, TFAP4, HERC2P5, CCDC125, TMEM68, HTRA4, RP5-1000K24.2, CRX, PRRG4, PCDHB1, GSG1, KCNJ14, ZNF829, NOX5, RP11-203I2.2, TMEM33, ERVW-1, GSTT4, RP11-10O17.1, TMEM192, SRSF6, TMEM105, CA5A, MRPS17P1,
TRIM38, AL023806.1, CDKAL1, TMPRSS11B, RAX2, KYNU, A1BG, ANKRD20A19P, OTUD6A, DRC8, SLC27A5, FBXO48, GLYATL1, CIROZ, PNLIPRP1, TPH2, PGBD4, C5AR2, EPPIN, C2orf81, TMEM154, ACTG1P9, ZNF493, SULT1C5P, KCNJ5,
SEC14L6, ZNF556, FER1L5, RASEF, G6PC1, FFAR4, SLC30A2, CABP4, LAIR1, MDM4, BCDIN3D, ATP8B3, ARID2, EYS, CCDC38, CA6, MOGAT3, DENND2C, RP11-295P22.3, FGD2, ZNF570, RHD, ETFBKMT, RP11-229P13.2, SLC26A8,
ZBTB8A, CCDC150, RO60, FYB2, RP11-386I23.1, LECT2, SLC25A45, OR11A1, MR1, SMIM31, SLC19A3, TSPAN10, SLC36A2, GSTO2, NHSL1, PLA2G4D, NUP107, THAP6, SMG1P4, LILRB1, ATP6V0A2, TNIP3, MYLK3, SERPINA10, LRRC2,
CNKSR3, CRLF3, RP11-33B1.1, TNFSF14, ZBTB25, MEFV, MTPAP, GTF2IP7, PTPN7, RPS2P45, ZNF675, SLC14A2, NPAP1, ADNP, ZNF670-ZNF695, LGSN, ARHGAP11B, AKAP13, INSL6, ZNF766, TMEM212, AMD1P4, GBP6, SNRPGP10, GBP4

Transcription factor: ZNF200 (zinc finger protein 200)
